Organism: Homo sapiens
Source: Enrichr library huMAP
Set type: proteins that physically interact with the named protein or belong to its complex
Resource: http://proteincomplexes.org/

Genes (9):
POLR3D, POLR3C, CRCP, POLR3G, POLR3K, POLR3H, POLR1C, POLR3F, POLR3B

Set: POLR3A
